Organism: Homo sapiens
Source: Human Phenotype Ontology gene annotations

Genes with this phenotype in their diseases (1):
- GNAS (GNAS complex locus): Pseudohypoparathyroidism type 1A (ORPHA:79443, frequent)

Phenotype: Broad 1st metacarpal
Increased width of the 1st metacarpal. In contrast to the proximal phalanges of the digits 2-5, the proximal phalanx of the thumb is embryologically equivalent to the middle phalanges of the other digits, whereas the first metacarpal is embryologically of phalangeal origin and as such equivalent to the proximal phalanges of the other digits.
Identifier: HP:0010027
Synonyms: Wide 1st long bone of hand
Parent terms: is a Broad metacarpals; is a Broad proximal phalanges of the hand; is a Abnormal 1st metacarpal morphology
